Organism: Homo sapiens
Source: Alliance of Genome Resources disease annotations
Evidence codes: IAGP association of genotype and phenotype; IEA electronic annotation; IEP expression pattern

Associated genes (12):
- VAV1 (vav guanine nucleotide exchange factor 1): marker via orthology, IEA based on Vav1 (Rno)
- FCGR2A (Fc gamma receptor IIa): implicated, IAGP PMID:17596285
- CRP (C-reactive protein): implicated, IAGP PMID:17596285
- FCGR3A (Fc gamma receptor IIIa): implicated, IAGP PMID:17596285
- TNF (tumor necrosis factor): marker, IEP PMID:2324681
- EDNRB (endothelin receptor type B): implicated via orthology, IEA based on Ednrb (Rno)
- IL2RA (interleukin 2 receptor subunit alpha): implicated, IAGP PMID:9096364
- CD28 (CD28 molecule): implicated via orthology, IEA based on Cd28 (Rno)
- CSF1R (colony stimulating factor 1 receptor): implicated via orthology, IEA based on Csf1r (Rno)
- GIMAP5 (GTPase, IMAP family member 5): implicated via orthology, IEA based on Gimap5 (Rno)
- CCL28 (C-C motif chemokine ligand 28): marker via orthology, IEA based on Ccl28 (Rno)
- THEMIS (thymocyte selection associated): implicated via orthology, IEA based on Themis (Rno)

Further genes annotated to more specific terms (5):
WAS, MAGT1, WIPF1, WASHC4, FOXP3

Disease: lymphopenia
A leukopenia that is the condition of having an abnormally low level of lymphocytes in the blood.
Identifier: DOID:614
Synonyms: DECREASED TOTAL LYMPHOCYTE COUNT; lymphocytopenia; lymphocytopenias; lymphopenias
Parent terms: is a primary immunodeficiency disease; is a leukopenia
Child terms with annotated genes: X-linked immunodeficiency with magnesium defect, Epstein-Barr virus infection, and neoplasia (1); Wiskott-Aldrich syndrome (4)
